Gene list: MP:0002810 microcytic anemia
Species: Mus musculus
Database: Enrichr library MGI Mammalian Phenotype 2017
Set type: genes associated with a phenotype

Genes (17):
Spta1, Il10, Hbb-b1, Slc4a1, Kit, Exoc6, Picalm, Steap3, Cp, Slc11a2, Prkab1, Hbb, Tmprss6, Ireb2, Tal1, Ank1, Jak1
